extra neuron
Caenorhabditis elegans, WormBase phenotype annotations

Animals produce an excess number of neurons compared to controls.

Identifier: WBPhenotype:0002508
Parent terms: is a cell number increased
Child terms with annotated genes: extra dopaminergic neuron (1)

Genes whose perturbation gives this phenotype (2):
- mop-25.2 (MO25-like protein 2): (RNAi) WBPaper00041850
- unc-3 (Transcription factor unc-3): (allele) WBPaper00032217

Further genes annotated to more specific terms (1):
- ref-2 (Zinc finger transcription factor ref-2)
